Disease: amyotrophic lateral sclerosis-parkinsonism/dementia complex 1
Species: Homo sapiens
Database: Rat Genome Database disease ontology annotations
Description: A neurodegenerative disease characterized by chronic, progressive amyotrophic lateral sclerosis and parkinsonism-dementia. Susceptibility to this disease is influenced by heterozygous mutation in TRPM7 on 15q21.2.
Identifier: DOID:0111246
Synonyms: ALS-PDC; amyotrophic lateral sclerosis, Guam form; AMYOTROPHIC LATERAL SCLEROSIS-PARKINSONISM-DEMENTIA COMPLEX; amyotrophic lateral sclerosis, parkinsonism, dementia complex of Guam; Amyotrophic lateral sclerosis-parkinsonism-dementia of Guam syndrome; Guam disease
Parent terms: is a dementia; is a Parkinson's disease; is a amyotrophic lateral sclerosis
Evidence codes: IAGP association of genotype and phenotype

Genes annotated directly (1):
- TRPM7 (transient receptor potential cation channel subfamily M member 7): IAGP from ClinVar; IAGP PMID:16051700; IAGP from ClinVar PMID:25741868; 1 more | susceptibility, IAGP from OMIM

Shown not to apply (1):
- TRPM7 : no association, IAGP PMID:19405049
